Structure: coelomic epithelium of male mesonephros
Species: Mus musculus
Database: Alliance of Genome Resources curated wild-type expression
Identifier: EMAPA:30460
Parent terms: is a coelomic epithelium of reproductive system; is a male reproductive system epithelium; part of mesonephros of male
Aspect: anatomical structure

Genes expressed here (15):
- Nphp1 (nephronophthisis 1 (juvenile) homolog (human)): (TS21, RNA in situ)
- Col6a1 (collagen, type VI, alpha 1): (TS23, RNA in situ)
- Gng2 (guanine nucleotide binding protein (G protein), gamma 2): (TS21, RNA in situ)
- Sfrp2 (secreted frizzled-related protein 2): (TS22, RNA in situ) PMID:16700072; (TS21, RNA in situ) PMID:16700072
- Ano1 (anoctamin 1, calcium activated chloride channel): (TS23, RNA in situ)
- Tcn2 (transcobalamin 2): (TS21, RNA in situ)
- Ltbp1 (latent transforming growth factor beta binding protein 1): (TS23, RNA in situ)
- Slc3a1 (solute carrier family 3, member 1): (TS21, RNA in situ)
- Cdh4 (cadherin 4): (TS23, RNA in situ)
- Gja1 (gap junction protein, alpha 1): (TS23, RNA in situ)
- Prickle2 (prickle planar cell polarity protein 2): (TS21, RNA in situ)
- Pdgfra (platelet derived growth factor receptor, alpha polypeptide): (TS21, RNA in situ)
- Sfrp5 (secreted frizzled-related sequence protein 5): (TS21, RNA in situ) PMID:16700072
- Tshz3 (teashirt zinc finger family member 3): (TS21, RNA in situ)
- Col3a1 (collagen, type III, alpha 1): (TS21, RNA in situ)
